Organism: Danio rerio
Source: Alliance of Genome Resources curated wild-type expression
Aspect: zebrafish anatomy

Genes expressed here (8):
- dlx2a (distal-less homeobox 2a): (Pharyngula:Prim-5, RNA in situ) PMID:16344459; (Pharyngula:Prim-5, RNA in situ) PMID:15977175; 1 more
- hand2 (heart and neural crest derivatives expressed 2): (Pharyngula:Prim-25, RNA in situ) PMID:16344459
- dlx3b (distal-less homeobox 3b): (Pharyngula:Prim-25, RNA in situ) PMID:20431122
- gcm2 (GCM transcription factor 2): (Hatching:Pec-fin, RNA in situ) PMID:15327784; (Pharyngula:Prim-5, RNA in situ) PMID:15327784; 2 more
- sox9a (SRY-box transcription factor 9a): (Larval:Protruding-mouth, RNA in situ) PMID:30643696
- dlx5a (distal-less homeobox 5a): (Pharyngula:Prim-25, RNA in situ) PMID:20431122
- hdac4 (histone deacetylase 4): (Larval:Protruding-mouth, RNA in situ) PMID:30643696
- fstb (follistatin b): (Hatching:Long-pec, RNA in situ) PMID:16890217

Further genes annotated to more specific terms (4):
eif3ea, gnav1, brpf1, adarb1a

Structure: pharyngeal arch 4 skeleton
Anatomical cluster made up of skeletal and cartilaginous elements of the fourth pharyngeal arch, also called second  gill or branchial arch.
Identifier: ZFA:0001231
Synonyms: branchial arch 2 skeleton; gill arch 2 skeleton; visceral arch 4 skeleton
Parent terms: is a anatomical entity; is a anatomical cluster; part of pharyngeal arch 3-7 skeleton; part of pharyngeal arch 4
Child terms with annotated genes: ceratobranchial 2 cartilage (6)
